Disease: pseudohypoparathyroidism
Species: Homo sapiens
Database: Alliance of Genome Resources disease annotations
Description: A metal metabolism disorder that is characterized by end-organ resistance to parathyroid hormone and/or a constellation of symptoms collectively termed Albright’s hereditary osteodystrophy, which include shortening and widening of long bones located in the hand or located in the foot along with short stature, obesity, and rounded face.
Identifier: DOID:4184
Synonyms: PHP
Parent terms: is a calcium metabolism disease; is a metal metabolism disorder; is a Metabolic Bone Diseases
Child terms with annotated genes: pseudohypoparathyroidism type 1C (1); pseudohypoparathyroidism type 1A (2); pseudohypoparathyroidism type 1B (3); pseudopseudohypoparathyroidism (1)
Evidence codes: IAGP association of genotype and phenotype; IDA direct assay; IEA electronic annotation

Associated genes (2):
- GNAS-AS1 (GNAS antisense RNA 1): implicated via orthology, IEA based on Gnasas1 (Mmu)
- GNAS (GNAS complex locus): implicated, IDA PMID:18812479; IDA PMID:11600516; IAGP PMID:10487696 | implicated via orthology, IEA based on Gnas (Mmu)

Further genes annotated to more specific terms (2):
- STX16 (syntaxin 16)
- PTHLH (parathyroid hormone like hormone)
